Organism: Homo sapiens
Source: ChEA3 tissue library, cervix
Content: genes co-expressed with the factor in samples of this tissue

Co-expressed genes (300):
CTB-95D12.1, AC078899.1, RP11-367E12.4, RPS7P14, RP11-3J10.7, RPL5P23, RP11-79E3.1, RP11-252I13.1, PTCHD4, RP11-259P15.4, RP3-425P12.4, HMGB1P45, UBE2NL, DYNC1I2P1, RPL29P7, RPL32P33, IL26, NACAP2, AC093698.1, CT45A11P, CDC42P2, SPRR2G, RP11-507K13.4, RP11-156F23.2, ARL4AP2,
NAP1L4P3, COX7B2, TPT1P11, ERHP1, RAB33A, CELA1, CTD-3145H4.1, AC083863.5, RPL37AP8, RP13-52K8.1, PCMTD1P7, NPIPA3, CD5L, SLC25A5P6, OR6C70, HMGB1P26, TGM5, AC022210.2, RP11-371E8.2, AC090453.1, RP11-144C15.2, RP11-466C23.5, AC079325.6, LDHAP1, RP11-216N21.2,
RPL23AP89, ARL4AP1, FMO6P, RBMX2P2, AC005776.1, RP11-1029M24.1, RPL32P26, RPS26P21, AP000361.2, RP11-429P3.2, CASQ1, GTF2F2P1, SLITRK3, GAPDHP49, NPIPB7, AC013262.1, RP11-77O7.1, AC007238.1, CLEC4C, ATP13A5, KB-226F1.5, SETP6, RP11-51L5.5, RPSAP8, RP11-501C14.9,
RPL23AP77, RP11-613H2.2, RP11-112J1.1, CD40LG, FAM9A, TNRC18P3, THAP12P9, PDCD1LG2, B3GALNT1P1, RPS23P10, ZNF614, RP4-633I8.3, CYLC2, TPRKBP2, C6orf52, TSPAN2, TPT1P10, LRRC10, RP11-574M7.2, RP3-486D24.1, RPL21P136, PKHD1, CTC-359D24.3, RP11-564A8.4, RP11-363H12.1,
RP11-647O20.1, CETN3, STYK1, MTCO1P11, SPATA6, RPS20P24, TCHH, FAM78B, PTPRO, RP3-445O10.1, PGAM1P6, PLPBP, FAM114A2, CTD-2014B16.2, CTAGE11P, RPL31P63, UBLCP1, MREG, PMP2, OGFOD1P1, RP11-463O9.1, SETP2, OLIG1, FRG1JP, AKR1D1,
NLRP14, ZNF624, ARFIP1, F8, OR7E2P, UFSP2, LY75-CD302, TMEM255B, BTNL8, ENTHD1, JAKMIP1, CRNKL1, MSANTD3-TMEFF1, MBP, C20orf96, CHIC2, GGACT, UBE2D3, NAA30, L1TD1, ABHD13, MOB4, RP1-21O18.3, CASP3, RBM18,
MRPL37P1, RBBP9, ZNF518B, ANKRD7, MED20, RPL10AP1, PMS2P1, SMIM30, ZNF577, HMGN1P8, RP11-401N16.2, COMMD2, RPL3P2, THAP1, FRG1EP, STK32A, INHBA, CWC27, ZNF85, TTC9, CA2, BCAP29, ZNF92, LINC00933, RABL3,
NLRP11, DNAJA2, SCOC, KBTBD11, NFKB1, LYPLA1, EOGT, RP11-397E7.1, NUP54, RP11-214O14.1, RP11-108B14.4, OR6R2P, ANAPC13, RBM7, TIMM8AP1, EOMES, RP11-525E9.1, ZNF547, ST6GALNAC3, C1orf74, DPM1, CXCL9, RB1, SHLD3, CCNI,
AREG, COLGALT2, MSANTD3, ZNF287, AP5M1, ZNF230, DENR, PTPN12, IFT57, POLR3F, BMP2K, OR8S1, MS4A14, RPL3P9, CD300LB, NAA20, GRIP1, GSKIP, SCFD1, ARL4C, TM2D2, DNAJA1P2, YIPF5, CHMP3, RP11-592N21.1,
CGGBP1, EPHB2, AC006014.7, RPS4XP9, ARL6, GALNT3, NEDD1, CD40, CTC-425K20.1, ZNF560, PCDHAC1, RP11-290O12.1, COPS8, ARL9, SEC23B, RADX, TCF7L1, ADAM19, TGDS, APAF1, RNF4, ELOVL4, RP11-90P5.1, PDCD1, PSMC1,
CAMK2N1, SYPL1, MACROH2A2, ACTR3, ASH2L, CPNE3, EIF2S1, ZBTB38, GPR141, CDC42, ITCH, SPMIP8, MAGEE1, CDKL2, CREB3, KPNA3, NRAS, MANEA, IFT52, RPSAP52, ACTR10, SPATC1, YWHAZ, MRPS10, PPIAL4E,
PLSCR2, GNAQ, STEAP1, AIDA, PI4K2B, SETD9, PJA1, STK24, RBBP8, SMIM3, TXNDC9, TMEM184C, MMP1, ZNF682, DZIP1, RALB, TFPI2, ALCAM, EPGN, PAK2, RPE, IFNLR1, LYRM2, SLC9B2, CHMP2B

Transcription factor: TIGD7 (tigger transposable element derived 7)
